cenocepacia
Homo sapiens, Harmonizome dataset GeneRIF Biological Term Annotations

Set type: biological term
Association: gene-biological term associations from literature-supported statements describing functions of genes
Measurement: association by literature curation

Genes (8):
- CDC42 (cell division cycle 42)
- CFTR (CF transmembrane conductance regulator)
- IL1B (interleukin 1 beta)
- MEFV (MEFV innate immunity regulator, pyrin)
- PODXL (podocalyxin like)
- RAC1 (Rac family small GTPase 1)
- TLR2 (toll like receptor 2)
- TLR4 (toll like receptor 4)
